# TG(24:1(15Z)/22:5(4Z,7Z,10Z,13Z,16Z)/18:2(9Z,12Z))

Organism: Homo sapiens
Source: Harmonizome dataset HMDB Metabolites of Enzymes
Set type: metabolite
Association: protein-metabolite associations by manual literature curation
Measurement: association by literature curation

Genes (34):
- CD36 (CD36 molecule (CD36 blood group))
- APOE (apolipoprotein E)
- P4HB (prolyl 4-hydroxylase subunit beta)
- SLC27A1 (solute carrier family 27 member 1)
- DGAT2 (diacylglycerol O-acyltransferase 2)
- MOGAT1 (monoacylglycerol O-acyltransferase 1)
- LIPF (lipase F, gastric type)
- PNLIPRP1 (pancreatic lipase related protein 1)
- APOB (apolipoprotein B)
- PNLIP (pancreatic lipase)
- CPT1B (carnitine palmitoyltransferase 1B)
- LIPG (lipase G, endothelial type)
- CPT2 (carnitine palmitoyltransferase 2)
- MOGAT2 (monoacylglycerol O-acyltransferase 2)
- APOA4 (apolipoprotein A4)
- LIPC (lipase C, hepatic type)
- PLB1 (phospholipase B1)
- APOA5 (apolipoprotein A5)
- DGAT1 (diacylglycerol O-acyltransferase 1)
- LIPA (lipase A, lysosomal acid type)
- PNLIPRP2 (pancreatic lipase related protein 2 (gene/pseudogene))
- PNPLA3 (patatin like domain 3, 1-acylglycerol-3-phosphate O-acyltransferase)
- MOGAT3 (monoacylglycerol O-acyltransferase 3)
- APOC3 (apolipoprotein C3)
- LIPE (lipase E, hormone sensitive type)
- MTTP (microsomal triglyceride transfer protein)
- APOA1 (apolipoprotein A1)
- LPL (lipoprotein lipase)
- CETP (cholesteryl ester transfer protein)
- CPT1A (carnitine palmitoyltransferase 1A)
- PNPLA4 (patatin like domain 4, phospholipase and triacylglycerol lipase)
- CES1 (carboxylesterase 1)
- CEL (carboxyl ester lipase)
- MGLL (monoglyceride lipase)

Link: http://www.hmdb.ca/metabolites/HMDB52270
